# Kinesins

Organism: Homo sapiens
Source: miEAA, miRPathDB Reactome mature

microRNAs (7):
hsa-miR-1260b, hsa-miR-192-5p, hsa-miR-195-5p, hsa-miR-215-5p, hsa-miR-34a-5p, hsa-miR-6821-5p, hsa-miR-7160-3p
